Organism: Homo sapiens
Source: Enrichr library ARCHS4 IDG Coexp
Set type: genes whose expression correlates most with the named gene across public RNA-seq samples
Resource: http://amp.pharm.mssm.edu/archs4

Genes (299):
AC007390.4, AC007560.1, AC010091.1, AC018804.6, AC073109.2, AC090154.1, AC092835.2, AC092881.1, AC159540.14, ACKR2, ACSM5P1, ACTG1P3, ADO, AF165138.7, AGKP1, AIMP1P1, AKAP9, AL109927.1, ALLC, ANGEL2, ANKDD1A, ANKRD18DP, ANKRD36, ANKRD36C, APIP,
ATAD1, ATP23, ATXN10, BASP1P1, BECN1, BLOC1S1, BPTF, C17orf100, CACNA2D1, CCDC148, CCDC66, CCL3L1, CCSER1, CDH20, CDK14, CENPW, CEP162, CEP55, CFL1P1, CGB7, CH507-9B2.5, CHAC2, CHRNA2, CLVS1, CLVS2,
CMC2, COL6A4P2, CRY1, CSPG4P12, CTA-313A17.2, CTB-50E14.5, CTC-338M12.13, CTC-563A5.4, CTD-2568A17.1, CTD-3145H4.1, DDX11L2, DLK1, DYNLT1, EEF1AKMT2, EEF1DP7, ENKUR, ENO1P2, EPC2, EVI5, FAM106A, FAM218A, FAM234B, FAM86B3P, FAM86FP, FANCL,
FARS2, FTOP1, FZD3, GAL3ST4, GAPDHP74, GCSAML, GET1, GPAA1P1, GPN3, GPR153, GPX7, GSTA4, GTF2A2, GTPBP3, GYPE, HACE1, HAUS1, HAUS1P3, HEBP1, HMGB1P45, HMGB3P17, HMGB3P4, HSF2, HSPE1P5, IFI27L1,
IGHVII-20-3, IL22RA2, IL26, ING2, INSL4, INTS4, KCNK9, KCNRG, KCTD9P6, KMT5B, LIMS3, LLPHP2, LRFN5, LRRC70, LRRTM4, MAGI3, MAP3K7CL, MAPK10, MAPKAPK5, MAPRE2, MEA1, METTL8, MEX3A, MFAP3, MIPOL1,
MLH3, MMADHC, MMD, MRPS31, MTCYBP21, MTIF3, N4BP2L2, NACAP8, NDUFA5, NDUFA8P1, NDUFB11, NDUFB6, NEK1, NKIRAS2, NLGN4Y, NPB, OCIAD1, ODF2L, ONECUT2, OR10AE1P, OXCT1, PABPC1P2, PCDH20, PCDHAC1, PELO,
PEX13, PGAM1P9, PGAP1, PHEX, PHF20L1, PHF21B, PHKA1P1, PIBF1, PLET1, PLIN5, POU3F3, PPARGC1B, PPID, PPP1R17, PRKAG1, PRPF40B, PRSS50, PSMA2P3, PTP4A1, PTP4A1P3, PTPN4, R3HDM1, RAD51L3-RFFL, RALBP1, RASSF9,
RGPD2, RHOT1P3, RIC3, RP11-108A14.2, RP11-109L13.1, RP11-1281K21.1, RP11-1396O13.1, RP11-159D12.5, RP11-172F4.2, RP11-176H8.3, RP11-241F15.1, RP11-241F15.7, RP11-255B23.1, RP11-32P22.1, RP11-390G14.1, RP11-407P18.1, RP11-453E17.4, RP11-454P7.1, RP11-460N11.2, RP11-467H10.1, RP11-521C10.1, RP11-529J17.3, RP11-577N1.2, RP11-578F21.6, RP11-631M6.3,
RP11-746M1.2, RP11-777F6.3, RP11-89K11.1, RP11-949J7.8, RP11-956A19.1, RP13-383K5.4, RP3-497J21.1, RP4-740C4.5, RP4-800G7.3, RP5-875O13.6, RPL12P17, RPL12P30, RPL21P126, RPL31P56, RPL7AP64, RPS26P55, RPS5P2, RPSAP52, RPSAP70, RUFY3, RXYLT1, SAMD7, SANBR, SAV1, SCAPER,
SCHIP1, SELENOM, SEPTIN14P8, SF3B5, SGIP1, SHC4, SLC35G3, SLC5A2, SMARCC2, SOS2, SPDYE3, SRP9, SRR, STMP1, STON1, STX2, SUMO2P3, SYT16, SYTL4, TAS2R30, TAS2R46, TBC1D32, TBCK, TCF4, TET1P1,
TGM7, TIMM9P2, TMEM128, TMEM216, TNRC6B, TRAM1L1, TRAV25, TRBV2, TRIM26BP, TTBK2, TTC29, TTC3, UBE2D1, UBE2E3, UBE2Q2P16, UBE2V2, USP17L7, USP43, VDAC1P5, VN1R76P, VNN3P, WDR89, XRCC6P1, ZBED5, ZCCHC17,
ZFP69B, ZIC2, ZMYM5, ZNF117, ZNF136, ZNF138, ZNF195, ZNF207, ZNF25, ZNF280C, ZNF300P1, ZNF33A, ZNF441, ZNF502, ZNF564, ZNF614, ZNF621, ZNF625-ZNF20, ZNF649, ZNF702P, ZNF714, ZNF839P1, ZNF879, ZNF887P

Gene set: TAS2R14 IDG GPCR ARCHS4 coexpression
